Organism: Homo sapiens
Source: DSigDB
Evidence: PubChem bioassay activity

Targets (13):
- TDP1 (tyrosyl-DNA phosphodiesterase 1): Potency 7.0795 uM; Potency 7.4993 uM; Potency 15.8489 uM
- HTR6 (5-hydroxytryptamine receptor 6)
- HTR2C (5-hydroxytryptamine receptor 2C)
- CBX1 (chromobox 1): Potency 28.1838 uM
- PPARD (peroxisome proliferator activated receptor delta): Potency 26.6011 uM
- EHMT2 (euchromatic histone lysine methyltransferase 2): Potency 17.7828 uM
- ESR1 (estrogen receptor 1): Potency 23.9145 uM; Ratio Potency (uM) 23.9145 uM
- ATXN2 (ataxin 2): Potency 25.1189 uM
- PPARG (peroxisome proliferator activated receptor gamma)
- HTR7 (5-hydroxytryptamine receptor 7)
- DRD1 (dopamine receptor D1): Potency 2.8184 uM
- HTR2A (5-hydroxytryptamine receptor 2A)
- HTR1A (5-hydroxytryptamine receptor 1A)

Compound: thioridazine
